# QL.paa nucleus

Organism: Caenorhabditis elegans
Source: Alliance of Genome Resources curated wild-type expression

nucleus of pedigree QL.paa

Genes expressed here (1):
- egl-46 (Transcription factor egl-46): (Nematoda Life Stage, in situ reporter) PMID:23946438

Identifier: WBbt:0002627
Parent terms: is a continuant; is a nucleus; is a Nucleus; part of PVM
